displacement
Homo sapiens, Harmonizome dataset GeneRIF Biological Term Annotations

Set type: biological term
Association: gene-biological term associations from literature-supported statements describing functions of genes
Measurement: association by literature curation

Genes (72):
AATF, ACHE, ACTN1, ALB, ANXA5, AP2B1, APOA2, ATAD3A, ATAD3B, BANF1, BAX, BCAR1, BCL2L1, BCL2L11, BCL2L2, BID, BRCA2, CD44, CDC45, CDKN1C, COMT, CRK, CUX1, CXCR4, CYP2C19,
DDX42, ELAVL1, FEN1, FMR1, FOXO3, FYN, GRK2, GSTA1, HDAC1, IFNG, IL10, KAT2B, KIR2DS4, KIR3DL2, KMT2C, KMT2D, KMT5A, LAT, LCN1, LIG3, LIPC, MAPK1, MEPCE, MMP3, MMP9,
MYOD1, NEIL1, NELFB, OCLN, ORC2, PARP1, PCNA, PELP1, PGR, PLEC, POLB, POLD1, PTMA, RBPJ, RECQL, RECQL4, SERPINE1, SLC4A1, TNPO2, TP53, WRN, XRCC1
